BECN1 (Homo sapiens): relations recorded in curated interaction databases

BECN1 interacts with AFG3L2 (IntAct/BioGRID) [PMID 20562859]; AIM2 (IntAct) [PMID 22286270]; AKT1 (IntAct/DIP/BioGRID) [PMID 23112296, 28205554, 29669822]; ALB (IntAct) [PMID 22028648]; AMBRA1 (IntAct/DIP/BioGRID) [PMID 20562859, 20711182, 20921139, 21358617, 23954414, 23974797 and 5 more]; AR (IntAct/BioGRID) [PMID 28445460]; ARAF (BioGRID) [PMID 28205554]; ARNT (BioGRID) [PMID 28205554]; ATG101 (BioGRID) [PMID 30081750]; ATG12 (IntAct) [PMID 20562859]; ATG13 (BioGRID) [PMID 27046250, 29313410]; ATG14 (IntAct/DIP/BioGRID) [PMID 18843052, 19050071, 19270693, 19270696, 19372752, 20562859 and 42 more]; ATG16L1 (IntAct) [PMID 20562859]; ATG3 (BioGRID) [PMID 24186333]; ATG5 (IntAct) [PMID 20562859]; ATN1 (IntAct/BioGRID) [PMID 28445460]; ATXN1 (IntAct) [PMID 32814053]; ATXN3 (IntAct/BioGRID) [PMID 28445460]; BAD (BioGRID) [PMID 28518135]; BAG6 (IntAct) [PMID 32814053]; BAK1 (IntAct) [PMID 17446862]; BAX (IntAct) [PMID 24034250]; BCL2 (IntAct/DIP/BioGRID/HPRD) [PMID 9765397, 16179260, 17446862, 18641390, 19050071, 19180116 and 46 more]; BCL2L1 (IntAct/BioGRID) [PMID 9765397, 17446862, 18628207, 18641390, 19049976, 19180116 and 9 more]; BCL2L10 (BioGRID) [PMID 22498477].
BECN1 interacts with BIN1 (BioGRID) [PMID 31211444]; BIRC2 (BioGRID) [PMID 32968279]; BIRC3 (BioGRID) [PMID 32968279]; BIRC5 (IntAct/BioGRID) [PMID 20638385, 26148234]; BRCA1 (IntAct/BioGRID) [PMID 24378767, 32814053]; BTK (IntAct/BioGRID) [PMID 25814554]; CALR (IntAct) [PMID 21139567]; CAMK2G (BioGRID) [PMID 29079782]; CAPZB (BioGRID) [PMID 35271311]; CASP3 (BioGRID) [PMID 19713971]; CASP8 (BioGRID) [PMID 29669822]; CCND2 (BioGRID) [PMID 28205554]; CCT5 (IntAct) [PMID 32814053]; CDK4 (BioGRID) [PMID 28205554]; CDK6 (BioGRID) [PMID 28205554]; CDKN2A (BioGRID) [PMID 19049976, 28205554]; CDKN2B (BioGRID) [PMID 28205554]; CHAF1A (BioGRID) [PMID 18843052]; COL26A1 (IntAct) [PMID 32814053]; COPB2 (DIP) [PMID 24056303]; COPS3 (BioGRID) [PMID 29970115]; COPS5 (IntAct) [PMID 22028648]; CUL3 (BioGRID) [PMID 33977871]; CUL4A (IntAct) [PMID 23974797]; CYLD (BioGRID) [PMID 32453962].
BECN1 interacts with DAB2 (DIP) [PMID 27398911]; DACT1 (BioGRID) [PMID 24980960]; DAPK1 (IntAct/BioGRID) [PMID 19180116]; DDB1 (IntAct/BioGRID) [PMID 23974797, 25499913]; DIRAS3 (BioGRID) [PMID 24879154]; DISC1 (IntAct) [PMID 31413325]; DNAJB6 (IntAct) [PMID 32814053]; DNALI1 (IntAct) [PMID 32814053]; DSP (IntAct) [PMID 22081109]; DYNC1I1 (BioGRID) [PMID 20921139]; DYNLL1 (BioGRID) [PMID 20921139]; DZIP3 (IntAct/BioGRID) [PMID 20562859]; EDEM1 (BioGRID) [PMID 32423001]; EGFR (IntAct) [PMID 24034250]; EIF5B (IntAct) [PMID 20562859]; ELAVL1 (BioGRID) [PMID 30081711]; EPHA2 (BioGRID) [PMID 28205554]; EPM2A (BioGRID) [PMID 31758957]; ERBB2 (BioGRID) [PMID 23703612, 28205554, 28351972]; ESR2 (BioGRID) [PMID 36223738]; EXOC2 (BioGRID) [PMID 21241894, 24056301]; EXOC4 (IntAct/BioGRID) [PMID 21241894]; EXOC8 (IntAct/BioGRID) [PMID 21241894, 26387716]; EZR (IntAct) [PMID 32814053]; F7 (IntAct) [PMID 20562859].
BECN1 interacts with FAM120A (IntAct) [PMID 20562859]; FBXW7 (BioGRID) [PMID 33658012]; FGFR4 (BioGRID) [PMID 28205554]; FLNA (IntAct) [PMID 32814053]; FOS (IntAct) [PMID 32814053]; FRS2 (IntAct/BioGRID) [PMID 25814554]; FTL (IntAct) [PMID 22028648]; FZR1 (BioGRID) [PMID 28205554]; GAS7 (IntAct) [PMID 22081109]; GATM (IntAct) [PMID 32814053]; GFI1B (IntAct/BioGRID/HPRD) [PMID 16713569]; GJA1 (BioGRID) [PMID 24705551]; GLIPR2 (IntAct/DIP) [PMID 23364696]; GLIS2 (BioGRID) [PMID 28205554]; GOPC (BioGRID/HPRD) [PMID 12372286]; GRB2 (IntAct) [PMID 32814053]; GRIA1 (IntAct) [PMID 32814053]; GRID2 (HPRD) [PMID 12372286]; GRM1 (BioGRID) [PMID 28205554]; GRN (IntAct) [PMID 32814053]; GSE1 (IntAct) [PMID 22081109]; GSPT1 (IntAct/BioGRID) [PMID 20562859]; GYS1 (IntAct) [PMID 20562859]; HAX1 (BioGRID) [PMID 20467442]; HERC5 (BioGRID) [PMID 25906440, 32093773].
BECN1 interacts with HMGB1 (IntAct/BioGRID) [PMID 20819940, 23954414, 29361549]; HSD17B12 (IntAct) [PMID 20562859]; HSP90AA1 (BioGRID) [PMID 21543763]; HSPA1A (BioGRID) [PMID 23569248]; HSPA1B (BioGRID) [PMID 23569248]; HSPA5 (BioGRID) [PMID 29669822]; HSPA7 (BioGRID) [PMID 23569248]; HSPA9 (IntAct) [PMID 21139567]; HSPB1 (IntAct) [PMID 32814053]; HSPB6 (BioGRID) [PMID 29157081]; HTT (IntAct/BioGRID) [PMID 28445460, 32814053]; HYPK (BioGRID) [PMID 27067261]; IL24 (BioGRID) [PMID 20406981]; IMMT (IntAct) [PMID 20562859]; ING4 (IntAct) [PMID 22081109]; IQGAP2 (IntAct) [PMID 22028648]; IRGM (BioGRID) [PMID 25891078]; ITCH (BioGRID) [PMID 21936852]; ITPR1 (BioGRID) [PMID 22082873]; ITPR3 (BioGRID) [PMID 22082873]; ITSN1 (IntAct) [PMID 35914814]; JOSD1 (BioGRID) [PMID 32453962]; KAT2A (BioGRID) [PMID 28205554]; KDELR2 (BioGRID) [PMID 28205554]; KDM2A (BioGRID) [PMID 36209140].
BECN1 interacts with KDM5A (IntAct) [PMID 22028648]; KIF1B (IntAct) [PMID 32814053]; KLF11 (IntAct) [PMID 32814053]; KLHL38 (BioGRID) [PMID 33977871]; KRT18 (IntAct/DIP) [PMID 23112296]; LATS2 (BioGRID) [PMID 28205554]; LRPPRC (BioGRID) [PMID 23822101]; LSAMP (IntAct) [PMID 32814053]; LSM3 (IntAct/BioGRID) [PMID 26496610]; MAP2K3 (BioGRID) [PMID 28205554, 28628118]; MAP2K5 (BioGRID) [PMID 28205554]; MAP2K6 (BioGRID) [PMID 28205554]; MAPKAPK2 (BioGRID) [PMID 25693418]; MAPKAPK3 (BioGRID) [PMID 25693418]; MCL1 (IntAct/BioGRID) [PMID 21139567, 22219388]; MDM4 (BioGRID) [PMID 28205554]; MDN1 (IntAct/BioGRID) [PMID 26496610]; MEFV (BioGRID) [PMID 26347139]; MST1 (BioGRID) [PMID 24141421]; MTOR (BioGRID) [PMID 25533187]; MYH10 (IntAct) [PMID 20562859]; MYH9 (IntAct) [PMID 20562859]; MYL12B (IntAct) [PMID 20562859]; MYL6 (IntAct) [PMID 20562859]; NBAS (DIP) [PMID 24056303].
BECN1 interacts with NEDD4 (BioGRID) [PMID 21936852, 28128446, 29251248]; NEK2 (BioGRID) [PMID 31955515]; NF2 (BioGRID) [PMID 28205554]; NGDN (IntAct/BioGRID) [PMID 26496610]; NHLRC1 (BioGRID) [PMID 31758957]; NLRP2 (IntAct/BioGRID) [PMID 26496610]; NLRP5 (IntAct/BioGRID) [PMID 26496610]; NLRP6 (BioGRID) [PMID 36223738]; NLRX1 (BioGRID) [PMID 30488027]; NRBF2 (IntAct/BioGRID) [PMID 20562859, 24785657, 24849286, 25086043, 26186194, 26496610 and 3 more]; NSF (IntAct) [PMID 20562859]; NUP35 (IntAct) [PMID 22028648]; NXF1 (IntAct/BioGRID) [PMID 32296183]; OTUD7B (BioGRID) [PMID 32453962]; PAH (IntAct) [PMID 22028648]; PAIP1 (IntAct) [PMID 22028648]; PDGFRA (BioGRID) [PMID 28205554]; PGK1 (BioGRID) [PMID 28238651]; PIAS3 (BioGRID) [PMID 31373534]; PIAS4 (IntAct) [PMID 32814053]; PIK3C3 (IntAct/DIP/BioGRID) [PMID 16179260, 16390869, 18628207, 18843052, 19050071, 19270693 and 57 more]; PIK3CG (IntAct/DIP/BioGRID) [PMID 19050071]; PIK3R4 (IntAct/DIP/BioGRID) [PMID 19050071, 19270693, 19270696, 19372752, 20562859, 20711182 and 11 more]; PKN1 (IntAct) [PMID 32814053]; PLEC (IntAct) [PMID 22081109].
BECN1 interacts with PLEKHA4 (BioGRID) [PMID 31091453]; PRKAA1 (BioGRID) [PMID 27304906, 33172060]; PRKDC (IntAct/BioGRID) [PMID 20562859]; PRKN (BioGRID) [PMID 24386307, 24879156, 29330382, 35256949, 35509820]; PRPS1 (IntAct) [PMID 32814053]; PSMD10 (BioGRID) [PMID 25905985]; PTOV1 (IntAct/BioGRID) [PMID 20562859]; PYCARD (IntAct/BioGRID) [PMID 22286270]; RAB39A (IntAct) [PMID 24349490]; RAB39B (IntAct) [PMID 24349490]; RAC1 (IntAct) [PMID 32814053]; RACK1 (BioGRID) [PMID 24166503, 26549445]; RAD23A (BioGRID) [PMID 27613096]; RAF1 (BioGRID) [PMID 28205554]; RALA (IntAct) [PMID 21241894]; RALB (IntAct) [PMID 21241894]; RARA (IntAct) [PMID 32814053]; RB1CC1 (BioGRID) [PMID 28059666]; RBX1 (IntAct) [PMID 23974797]; RELA (BioGRID) [PMID 28128446]; RESF1 (IntAct) [PMID 22028648]; RINT1 (DIP) [PMID 24056303]; RNF11 (IntAct) [PMID 32814053]; RNF2 (BioGRID) [PMID 24980959]; RNF216 (BioGRID) [PMID 25484083, 29361549].
BECN1 interacts with RUBCN (IntAct/BioGRID) [PMID 19270693, 19270696, 19372752, 20562859, 21062745, 22493499 and 13 more]; RUBCNL (IntAct/BioGRID) [PMID 20562859, 28514442, 33961781]; S100A8 (BioGRID) [PMID 21971985]; SEH1L (IntAct/BioGRID) [PMID 20562859]; SENP3 (BioGRID) [PMID 31373534]; SGF29 (IntAct/BioGRID) [PMID 32296183, 33961781]; SH3GLB1 (IntAct/DIP) [PMID 20562859, 24056303]; SH3GLB2 (IntAct) [PMID 20562859]; SHD (IntAct/BioGRID) [PMID 25814554]; SLAMF1 (IntAct/BioGRID) [PMID 22493499]; SLC27A4 (IntAct/BioGRID) [PMID 20562859]; SMAD2 (BioGRID) [PMID 28205554]; SMC1A (IntAct/BioGRID) [PMID 20562859]; SMC3 (IntAct/BioGRID) [PMID 20562859]; SNRPB (IntAct) [PMID 32814053]; SNX4 (IntAct) [PMID 22081109]; SPHK1 (BioGRID) [PMID 28521610]; SPTAN1 (IntAct) [PMID 22028648]; SQSTM1 (BioGRID) [PMID 29669822, 32384667]; SRC (IntAct) [PMID 32814053]; SRP72 (IntAct) [PMID 20562859]; STK11 (BioGRID) [PMID 28205554]; STK38 (BioGRID) [PMID 26387716]; STX18 (DIP) [PMID 24056303]; STYK1 (BioGRID) [PMID 31696776].
BECN1 interacts with SYCE1 (BioGRID) [PMID 33961781]; TAB2 (IntAct/BioGRID) [PMID 21976705, 22081109]; TAB3 (IntAct/BioGRID) [PMID 21976705, 22081109]; TBC1D7 (IntAct/BioGRID) [PMID 20562859]; TCOF1 (IntAct/BioGRID) [PMID 20562859, 26496610]; TEAD2 (BioGRID) [PMID 28205554]; TECPR1 (IntAct) [PMID 20562859]; TERT (BioGRID) [PMID 28205554]; TNFAIP3 (BioGRID) [PMID 20501938]; TNIK (IntAct) [PMID 31413325]; TNRC18 (IntAct) [PMID 22081109]; TOP2B (BioGRID) [PMID 28345663]; TP53 (BioGRID) [PMID 28128446, 34335587]; TP53BP2 (IntAct/BioGRID) [PMID 20562859]; TP63 (IntAct/DIP) [PMID 19050071]; TPH1 (IntAct) [PMID 32814053]; TRABD (IntAct/BioGRID) [PMID 20562859]; TRAF2 (BioGRID) [PMID 28521610, 32968279]; TRAF6 (BioGRID) [PMID 20501938, 29326710, 29929436, 30258449, 32384667, 33172060]; TRIB1 (IntAct/BioGRID) [PMID 26496610]; TRIM13 (BioGRID) [PMID 31375263]; TRIM16 (BioGRID) [PMID 27693506]; TRIM21 (BioGRID) [PMID 26347139, 33414451, 36692217]; TRIM3 (BioGRID) [PMID 32021240]; TRIM40 (IntAct) [PMID 22081109].
BECN1 interacts with TRIM50 (BioGRID) [PMID 29604308]; TRIM67 (BioGRID) [PMID 36215168]; TRIM7 (BioGRID) [PMID 36042481]; TSC1 (IntAct/BioGRID) [PMID 20562859, 28205554]; TUBB2A (IntAct) [PMID 32814053]; TUFM (BioGRID) [PMID 26876213]; TYR (IntAct) [PMID 32814053]; UBC (BioGRID) [PMID 20501938]; ULK1 (BioGRID) [PMID 21241894, 25891078, 27046250, 27693506, 28059666, 28518135 and 4 more]; UQCR11 (HPRD) [PMID 17589504]; UQCRB (IntAct) [PMID 32814053]; UQCRC1 (IntAct) [PMID 32814053]; USP10 (IntAct) [PMID 20562859]; USP11 (BioGRID) [PMID 34600886]; USP14 (BioGRID) [PMID 29326710, 31272261]; USP15 (BioGRID) [PMID 35422093]; USP18 (BioGRID) [PMID 25906440]; USP19 (BioGRID) [PMID 32453962]; USP33 (BioGRID) [PMID 24056301]; USP7 (BioGRID) [PMID 31955515]; UTRN (IntAct) [PMID 22028648]; UVRAG (IntAct/DIP/BioGRID) [PMID 18641390, 18843052, 19050071, 19270693, 19270696, 19372752 and 27 more]; VBP1 (IntAct) [PMID 32814053]; VIM (IntAct/DIP/BioGRID) [PMID 23112296, 31272261]; VMP1 (IntAct) [PMID 23316280].
BECN1 interacts with WASHC1 (IntAct/BioGRID) [PMID 23974797, 24980959]; WDR81 (IntAct/BioGRID) [PMID 26783301, 28404643]; WDR82 (IntAct) [PMID 20562859]; WDR91 (IntAct/BioGRID) [PMID 26783301, 28404643]; WFS1 (IntAct) [PMID 32814053]; WIPI1 (IntAct) [PMID 20562859]; XPO1 (BioGRID/HPRD) [PMID 11309306, 26673895]; YES1 (IntAct/BioGRID) [PMID 25814554]; YWHAB (IntAct/BioGRID) [PMID 28514442, 33961781]; YWHAG (IntAct/BioGRID) [PMID 28514442, 33961781, 36931259]; YWHAH (IntAct/BioGRID) [PMID 28514442, 33961781, 36931259]; ZW10 (DIP) [PMID 24056303]; ZWINT (IntAct/BioGRID) [PMID 20562859, 22081109, 23478334].
BECN1 is affected by manganese(2+) (IntAct) [PMID 14681455, 16467569].
BECN1 is in a complex with ATG14 (IntAct) [PMID 14681455, 16467569]; BCL2 (CORUM) [PMID 16799551]; PIK3C3 (IntAct/CORUM) [PMID 14681455, 16467569, 16799551]; PIK3R4 (IntAct/CORUM) [PMID 14681455, 16467569, 16799551]; UVRAG (IntAct/CORUM) [PMID 14681455, 16467569, 16799551].